Organism: Homo sapiens
Source: GeneSigDB
Tissue: Bone Marrow
Study organism: Human
Platform: affy_U133Plus2
Source paper: PMID 17339423, Table11

Genes (34):
NIPA1, ILRUN, PSMA2, SYT11, KATNAL1, MCM3AP, DCTN1, BCL3, HIPK2, TMEM185B, ATP2A3, R3HDM4, SNRK, SMC5, SLC35B4, HPSE, PLXNC1, GLRX, ZNF783, SLC25A30, TOR1AIP2, NLRP1, RNU7-45P, RN7SK, POU2F2,
SETX, MX1, SLC35E1, PNN, EHD3, SOCS3, STAT1, CCDC50, SDC1

Signature: BoneMarrow_Mahtouk07_41genes
Table 1. SAM-defined overexpressed genes in HMCLs expressing HPSE These data are the 41 probesets overexpressed at least 2-fold in the 11 HPSEpos HMCLs compared with the 8 HPSEneg HMCLs (SAM analysis with a FDR of 7.7%). Genes are ordered based on the SAM score. — indicates Expressed Sequence Tags (EST).
